Organism: Saccharomyces cerevisiae
Source: YeastEnrichr library PPI Hubs BioGRID 2018
Set type: interaction partners of the named gene

Genes (98):
SEC53, CDC33, THR1, CLU1, APE1, TEF4, CPR1, HUA2, HEM2, YJR056C, SMX3, DIG1, YJL218W, RNR2, CDC5, FBP1, MNS1, AIM18, DUT1, RVB1, KEL1, WTM2, BIT61, APE4, PFK1,
HPA3, YNK1, DBF2, YHB1, LAC1, SOR1, NMD3, CRM1, GIC1, NAB2, NUD1, SOR2, DHH1, PST2, HMO1, FAA4, FOB1, ELM1, DMC1, CYS4, SHP1, NUP53, YHR033W, HAS1, YIP3,
UGP1, BFA1, ORA1, WHI3, GUS1, AMN1, ECI1, EFB1, GID10, LTE1, MGS1, CDC14, HSP10, SSB2, CDC15, BUB2, DUG2, YTM1, MCX1, ATG17, NIF3, IQG1, COR1, RNR1, SEC66,
YBR137W, KEL2, ADK1, CDC48, SSD1, MEK1, YKU80, TIF2, CAR1, GCD11, GIS2, SAR1, CPR3, SNZ2, UFD4, KGD1, COF1, NMA1, PRM3, EDC3, VMA5, ECM31, HSP26

Set: TEM1
